Organism: Rattus norvegicus
Source: Rat Genome Database disease ontology annotations
Evidence codes: IMP mutant phenotype; ISO sequence orthology; ISS sequence or structural similarity

Genes annotated directly (12):
- Adipoq (adiponectin, C1Q and collagen domain containing): ISO PMID:18710461
- Cdkl5 (cyclin-dependent kinase-like 5): ISO from ClinVar PMID:18414213; ISO from CTD PMID:19241098; ISO PMID:23242510
- Kcnj10 (potassium inwardly-rectifying channel, subfamily J, member 10): ISO PMID:21307341
- Mecp2<em1Sage>: IMP PMID:27313794
- Ptpn1 (protein tyrosine phosphatase, non-receptor type 1): ISO from CTD PMID:26214522
- Setdb1 (SET domain bifurcated histone lysine methyltransferase 1): severity, ISO PMID:20869373
- Map2 (microtubule-associated protein 2): ISO from ClinVar PMID:25741868
- Egr2 (early growth response 2): ISO from CTD PMID:19000991
- Foxg1 (forkhead box G1): ISO from ClinVar PMID:18414213; ISS from MouseDO
- Mir199a2 (microRNA 199a-2): ISS from MouseDO
- Mecp2 (methyl CpG binding protein 2): IMP PMID:18396005; IMP PMID:27313794; ISO from OMIM; 6 more
- Gabbr2 (gamma-aminobutyric acid type B receptor subunit 2): ISO from ClinVar PMID:25741868

Further genes annotated to more specific terms (3):
Snap25 Smc1a Atp6v1a

Disease: Rett syndrome
A pervasive developmental disease that is characterized by normal early growth and development followed by a slowing of development, loss of purposeful use of the hands, distinctive hand movements, slowed brain and head growth, problems with walking, seizures, and intellectual disability.
Identifier: DOID:1206
Synonyms: autism, dementia, ataxia, and loss of purposeful hand use; autism, dementia, ataxia, loss of purposeful hand use syndrome; cerebroatrophic hyperammonemia; cerebroatrophic hyperammonemias; Rett's disorder; Rett's syndrome
Parent terms: is a pervasive developmental disorder; is a syndrome; is a X-Linked Intellectual Developmental Disorders
Child terms with annotated genes: congenital variant of Rett syndrome (4); developmental and epileptic encephalopathy 2 (4); Rett Syndrome, Atypical (3); Rett Syndrome, Zappella Variant (1)
